# DG(18:0/0:0/22:1n9)

Organism: Homo sapiens
Source: Harmonizome dataset HMDB Metabolites of Enzymes
Set type: metabolite
Association: protein-metabolite associations by manual literature curation
Measurement: association by literature curation

Genes (108):
AGK AKAP13 ARAF ARHGAP29 ARHGAP45 ARHGEF2 ARHGEF28 AWAT1 AWAT2 BRAF CDC42BPA CDC42BPB CDC42BPG CDIPT CDS1 CDS2 CEL CHPT1 CIT DAGLA DAGLB DEF8 DGAT1 DGAT2 DGAT2L6
DGKA DGKB DGKD DGKE DGKG DGKH DGKI DGKK DGKQ GAL3ST1 GMIP KSR1 KSR2 LIPC LIPE LIPF LIPG LPL MOGAT1 MOGAT2 MOGAT3 MYO9B PCYT1A PGS1 PITPNM1
PLCB1 PLCB2 PLCB3 PLCB4 PLCD1 PLCD3 PLCD4 PLCE1 PLCG1 PLCG2 PLCH1 PLCH2 PLCZ1 PLEKHM1 PLEKHM3 PLPP1 PLPP2 PLPP3 PNLIP PNLIPRP1 PNLIPRP2 PNLIPRP3 PNPLA2 PNPLA3 PNPLA4
PRKCA PRKCB PRKCD PRKCE PRKCG PRKCH PRKCI PRKCQ PRKCZ PRKD1 PRKD2 PRKD3 RAF1 RAPGEF2 RASGRP1 RASGRP2 RASGRP4 RASSF1 ROCK1 ROCK2 SGMS1 SGMS2 SLC27A1 STAC3 TNS2
TRPC3 TRPC6 TRPC7 UNC13A UNC13B UNC13C VAV2 VAV3

Link: http://www.hmdb.ca/metabolites/HMDB56046
